Term: RNASET2-deficient cystic leukoencephalopathy
Species: Homo sapiens
Database: DISEASES (Jensen lab), knowledge channel; confidence from 1 to 5
Description: A leukodystrophy that is characterized by non-progressive leukoencephalopathy, bilateral cysts in the anterior part of the temporal lobe, cerebral white matter anomalies and severe psychomotor impairment.
Identifier: DOID:0081007
Synonyms: Cystic Leukoencephalopathy; Cystic Leukoencephalopathy without Megalencephaly; infantile-onset RNASET2 deficient cystic leukoencephalopathy; LEUKOENCEPHALOPATHY, CYSTIC, WITHOUT MEGALENCEPHALY; RNASET2-RELATED CONDITION
Parent terms: is a autosomal recessive disease; is a leukodystrophy; is a Leukoencephalopathies; is a Cysts

Genes annotated directly (1):
- RNASET2 (ribonuclease T2): confidence 5, MedlinePlus
